Gene list: PMC4590705-13062 2015 86 MOESM1 ESM.xlsx-Gene A - TP53-Amplified Upregulated Genes B Identified As Synthetic Lethal With Gene A Deletion Downregulation TP53
Species: Homo sapiens
Database: Enrichr library Rummagene transcription factors
Study: PMC4590705
Set type: gene sets mined from supplementary tables of open-access papers
Resource: https://rummagene.com/

Genes (45):
TRIB1 SERPINI1 DENND3 NDRG1 CSMD3 ECT2 RAB8A DNAJB1 DPYS SLC7A14 NAALADL2 TAF2 SPAG1 OC90 AKAP8L SCRT1 ZHX2 BOP1 EIF5A2 GNB4 GOLIM4 ATP11B CHRNA4 LRATD2 PLD1
B3GNT5 CPSF1 TM4SF19 CLDN11 RIMS2 CYP11B1 GPR160 RPL8 PIGX ST3GAL1 ATP6V1C1 TNK2 SLA TP63 TTC14 CYP11B2 PTX3 UBR5 PLAAT1 FZD6
